microRNA set: AC068057.2
Species: Homo sapiens
Database: miEAA, NPInter mature

microRNAs (5):
hsa-miR-877-3p, hsa-miR-506-3p, hsa-miR-4458, hsa-miR-127-5p, hsa-miR-4500
